# mismatched DNA binding

Organism: Bos taurus
Source: Gene Ontology annotations
Aspect: molecular function
Evidence codes: IBA biological aspect of ancestor; IEA electronic annotation

Binding to a double-stranded DNA region containing one or more mismatches.

Genes annotated directly (3):
- APTX (aprataxin): enables, IBA
- MSH2 (mutS homolog 2): contributes to, IEA | enables, IEA
- MSH3 (mutS homolog 3): contributes to, IEA | enables, IEA

Genes annotated directly: enables, IEA (8):
MLH1, MLH3, MSH4, MSH5, MSH6, PMS1, PMS2, TDG

Further genes annotated to more specific terms (1):
PCNA

Identifier: GO:0030983
Synonyms: mispair binding; mispaired DNA binding
Parent terms: is a double-stranded DNA binding
Child terms with annotated genes: DNA insertion or deletion binding (4); guanine/thymine mispair binding (1)
